PDER
Caenorhabditis elegans, Alliance of Genome Resources curated wild-type expression

Neuron, dopaminergic of postderid sensillum

Identifier: WBbt:0004382
Parent terms: is a posterior lateral right ganglion; is a PDE; part of postdeirid sensillum right

Genes expressed here (73):
- mtm-9 (Myotubularin-related protein 9): (Nematoda Life Stage, in situ reporter) PMID:21076391
- ceh-88 (Homeobox domain-containing protein): (L4 larva Ce, in situ reporter) PMID:32814896
- bas-1 (Aromatic-L-amino-acid decarboxylase): (Nematoda Life Stage, in situ reporter) PMID:15287963; (Nematoda Life Stage, in situ reporter) PMID:33378642
- arl-13 (ADP-ribosylation factor-like protein 13B): (Nematoda Life Stage, in situ reporter) PMID:15314642
- gpa-18 (G Protein, Alpha subunit): (Nematoda Life Stage, in situ reporter) PMID:33378642
- srv-27 (G-protein coupled receptors family 1 profile domain-containing protein): (Nematoda Life Stage, in situ reporter) PMID:29293491
- unc-53 (Adapter protein unc-53;Calponin-homology (CH) domain-containing protein): (Nematoda Life Stage, in situ reporter) PMID:12091307
- lin-29 (C2H2-type domain-containing protein;Zinc finger transcription factor lin-29): (Nematoda Life Stage, expression assay) PMID:30599092
- bbs-1 (BBSome complex member BBS1): (Nematoda Life Stage, in situ reporter) PMID:14520415
- tbb-4 (Tubulin beta-4 chain): (Nematoda Life Stage, in situ reporter) PMID:20421600
- ceh-58 (Homeobox domain-containing protein): (L4 larva Ce, expression assay) PMID:32814896
- F08G12.1 (Rab-like protein 6): (Nematoda Life Stage, in situ reporter) PMID:17612406
- ceh-41 (Homeobox domain-containing protein): (L4 larva Ce, in situ reporter) PMID:32814896
- unc-73 (CRAL-TRIO domain-containing protein;DH domain-containing protein;Rho guanine nucleotide exchange factor 26;Triple functional domain protein): (Nematoda Life Stage, in situ reporter) PMID:9529254
- twk-46 (Two pore potassium channel protein sup-9): (Nematoda Life Stage, in situ reporter) PMID:25372608
- pdf-1 (Pigment dispersing factor homolog pdf-1): (Nematoda Life Stage, in situ reporter) PMID:33378642
- unc-9 (Innexin;Innexin unc-9): (Nematoda Life Stage, in situ reporter) PMID:19621339
- trp-4 (Ion transport domain-containing protein): (Nematoda Life Stage, in situ reporter) PMID:33378642
- ceh-48 (One cut domain family member): (L4 larva Ce, in situ reporter) PMID:32814896
- ceh-74 (Homeobox domain-containing protein): (L4 larva Ce, in situ reporter) PMID:32814896
- unc-115 (Actin-binding lim zn-finger protein limatin involved in axon guidance): (Nematoda Life Stage, in situ reporter) PMID:15923631
- unc-62 (Homeobox protein unc-62): (L4 larva Ce, in situ reporter) PMID:32814896
- hlh-13 (Helix-loop-helix protein 13): (Nematoda Life Stage, in situ reporter) PMID:25340742; (all stages Ce, in situ reporter) PMID:19103192
- che-2 (WD_REPEATS_REGION domain-containing protein): (Nematoda Life Stage, in situ reporter) PMID:10518500
- exc-7 (RRM domain-containing protein): (newly molted young adult hermaphrodite Ce, expression assay) PMID:32550450
- bbs-2 (BBSome complex member bbs-2): (Nematoda Life Stage, in situ reporter) PMID:14520415
- sax-3 (Protein sax-3): (Nematoda Life Stage, in situ reporter) PMID:23776520; (Nematoda Life Stage, in situ reporter) PMID:33378642
- bbs-8 (Tetratricopeptide repeat protein 8): (Nematoda Life Stage, in situ reporter) PMID:14520415
- tsp-17 (Tetraspanin-17): (Nematoda Life Stage, in situ reporter) PMID:25474638
- atat-2 (Alpha-tubulin N-acetyltransferase 2): (Nematoda Life Stage, in situ reporter) PMID:21068373
- osm-12 (BBSome complex member bbs-7): (Nematoda Life Stage, in situ reporter) PMID:14520415
- ceh-30 (Homeobox protein ceh-30): (L4 larva Ce, in situ reporter) PMID:32814896
- dyf-6 (Intraflagellar transport protein 46 homolog): (Nematoda Life Stage, in situ reporter) PMID:16648645
- dyf-11 (TRAF3-interacting protein 1): (Nematoda Life Stage, in situ reporter) PMID:18245347
- zfh-2 (Zinc Finger and Homeobox;Zinc finger homeobox protein 4;Zinc finger protein): (L4 larva Ce, expression assay) PMID:32814896
- flp-14 (KHEYLRF-amide 4): (Nematoda Life Stage, in situ reporter) PMID:27855782
- ztf-6 (Zinc finger protein ztf-6): (L2 larva Ce, in situ reporter) PMID:29301976; (L1 larva Ce, in situ reporter) PMID:29301976
- ceh-82 (Homeobox domain-containing protein): (L4 larva Ce, in situ reporter) PMID:32814896
- sulp-2 (STAS domain-containing protein): (Nematoda Life Stage, in situ reporter) PMID:15814591
- ceh-89 (Homeodomain-only protein): (L4 larva Ce, expression assay) PMID:32814896
- dop-2 (Dopamine receptor 2): (Nematoda Life Stage, in situ reporter) PMID:12887685
- tiam-1 (DH domain-containing protein): (Nematoda Life Stage, in situ reporter) PMID:22570618
- efhc-1 (DM10 domain-containing protein): (Nematoda Life Stage, expression assay) PMID:30810526; (Nematoda Life Stage, in situ reporter) PMID:30810526
- unc-32 (V-type proton ATPase 116 kDa subunit a 1): (Nematoda Life Stage, in situ reporter) PMID:11110798
- egl-36 (Potassium voltage-gated channel protein egl-36): (Nematoda Life Stage, in situ reporter) PMID:9247271
- osm-6 (Intraflagellar transport protein 52 C-terminal domain-containing protein): (Nematoda Life Stage, in situ reporter) PMID:9475731
- ceh-20 (Homeobox protein ceh-20): (Nematoda Life Stage, in situ reporter) PMID:23788625; (L4 larva Ce, expression assay) PMID:32814896
- cat-2 (Biopterin-dependent aromatic amino acid hydroxylase family profile domain-containing protein;Tyrosine 3-monooxygenase): (Nematoda Life Stage, in situ reporter) PMID:10572056; (Nematoda Life Stage, in situ reporter) PMID:12887685
- cat-1 (Major facilitator superfamily (MFS) profile domain-containing protein): (Nematoda Life Stage, immunohistochemistry) PMID:9870940
- ceh-39 (Homeobox protein ceh-39): (L4 larva Ce, in situ reporter) PMID:32814896
- ceh-100 (Homeobox domain-containing protein): (L4 larva Ce, expression assay) PMID:32814896
- fmi-1 (Cadherin EGF LAG seven-pass G-type receptor fmi-1): (Nematoda Life Stage, in situ reporter) PMID:20876647
- lin-39 (Homeobox protein lin-39): (Nematoda Life Stage, in situ reporter) PMID:35226663; (L4 larva Ce, in situ reporter) PMID:32814896
- mapk-15 (Mitogen-activated protein kinase 15): (Nematoda Life Stage, in situ reporter) PMID:28842414
- mir-124 (ncRNA): (Nematoda Life Stage, in situ reporter) PMID:20176573
- che-3 (Cytoplasmic dynein 2 heavy chain 1): (Nematoda Life Stage, in situ reporter) PMID:10790327
- nas-3 (Zinc metalloproteinase nas-3): (Nematoda Life Stage, in situ reporter) PMID:20109220
- ceh-44 (Homeobox protein cut-like ceh-44): (L4 larva Ce, expression assay) PMID:32814896
- inx-3 (Innexin-3): (Nematoda Life Stage, in situ reporter) PMID:19621339
- tba-9 (Tubulin alpha chain): (Nematoda Life Stage, in situ reporter) PMID:20421600
- asic-1 (Degenerin-like protein asic-1): (Nematoda Life Stage, in situ reporter) PMID:36200489; (Nematoda Life Stage, in situ reporter) PMID:19037257
- ceh-38 (Homeobox protein ceh-38;One cut domain family member): (L4 larva Ce, in situ reporter) PMID:32814896
- trpa-1 (Ion transport domain-containing protein;Transient receptor potential cation channel subfamily A member 1 homolog): (Nematoda Life Stage, in situ reporter) PMID:17450139
- ceh-43 (Homeobox domain-containing protein;Homeobox protein ceh-43): (L4 larva Ce, in situ reporter) PMID:32814896
- ceh-21 (Homeobox protein ceh-21): (L4 larva Ce, in situ reporter) PMID:32814896
- hlh-25 (Helix-loop-helix protein 25): (Nematoda Life Stage, in situ reporter) PMID:26438299
- inx-12 (Innexin-12): (Nematoda Life Stage, in situ reporter) PMID:19621339
- ida-1 (Receptor-type tyrosine-protein phosphatase-like ida-1): (Nematoda Life Stage, in situ reporter) PMID:11086294
- alr-1 (Homeobox ARX homolog alr-1): (L4 larva Ce, in situ reporter) PMID:32814896
- dat-1 (Sodium-dependent dopamine transporter): (Nematoda Life Stage, in situ reporter) PMID:11331185; (Nematoda Life Stage, in situ reporter) PMID:30240421; 1 more
- tub-1 (Tubby protein homolog 1): (Nematoda Life Stage, in situ reporter) PMID:16054097
- gpa-16 (Guanine nucleotide-binding protein alpha-16 subunit): (Nematoda Life Stage, in situ reporter) PMID:10192394
- pkc-1 (Protein kinase C;Protein kinase C-like 1B): (Nematoda Life Stage, immunohistochemistry) PMID:8132661
